NCIH650 LUNG TenPx30
Homo sapiens, Enrichr library CCLE Proteomics 2020

Set type: proteins with high abundance in a cell line or tissue by mass spectrometry
Resource: https://portals.broadinstitute.org/ccle

Genes (421):
AASDHPPT, ABI2, ACTR3B, ADAMTSL1, ADGRE2, AFG2A, AHNAK, AKT1S1, AMOTL2, ANXA1, APBA3, ARAP1, AREG, ARHGAP18, ARHGAP42, ARID4A, ARL2, ARLN, ARPC5, ASMTL, ATG101, ATG5, ATG7, ATN1, ATP6V0D2,
ATPSCKMT, B9D2, BANF1, BBS2, BCAP29, BECN1, BET1, BHLHE40, BHLHE41, BICD1, BICDL1, BLTP3B, BNIP1, BOD1, BOLA3, BRK1, BTBD8, BUD23, C11orf68, C14orf119, C19orf53, C8orf76, CACNA1A, CACNB2, CALB2,
CALCOCO1, CAMK1, CAPNS1, CAPRIN2, CASP4, CASP5, CASP8, CAVIN3, CBARP, CBL, CCDC71L, CCDC82, CCDC90B, CCDC91, CCNE1, CCNL1, CD40, CD59, CDC42EP5, CDKN2D, CDKN3, CEBPB, CECR2, CEP164, CEP170,
CEP83, CHMP4C, CIAO2B, CKAP2L, CLIC1, CNTN1, CORO1B, COX7A2, COX7C, COXFA4L3, CPNE5, CPNE8, CPOX, CREBRF, CRIP1, CTDNEP1, CWF19L2, CXCL5, CYB5D2, CYLD, CYSTM1, DCAF8L2, DCLK3, DHRS1, DHRS4,
DMAC2, DMWD, DNAAF10, DNAJB6, DNAJC24, DNAL1, DNER, DNM1L, DNMBP, DOT1L, DPAGT1, DPF1, DSE, DTD1, DUSP3, DUSP6, DYNC1LI1, DYNC1LI2, DYNLT1, EFHD2, EHBP1L1, EID2, EIF5B, ELFN1, EPN2,
ERCC6L, EREG, ERF, ERGIC2, ERGIC3, ERRFI1, ETV1, ETV5, ETV6, FAHD2A, FAM167A, FAM89B, FBLIM1, FBXL15, FBXO30, FHOD1, FKBP2, FOLH1, FOSB, FOSL1, FOXJ2, FSCN1, GAGE2A, GAGE3, GAGE7,
GAP43, GARRE1, GCA, GFPT2, GLDC, GNL1, GOLIM4, GPR143, GPX1, GPX4, H2AB2, HACL1, HIVEP2, HMBS, HPCA, HPCAL1, HPRT1, HSPA8, IFI27L2, IFT52, IGF2, IL13RA2, IL1A, IL1B, IL27RA,
IL6ST, ING1, ING2, IPO8, IQCN, IRF2BPL, IRS1, IRX2, ITGA2, ITIH2, ITPR2, KAT2A, KCTD21, KHNYN, KIAA1549L, KIAA1671, KIF21A, KIF5A, KIF5B, KLC1, KLC2, KLHL26, KMT5A, KPNA4, KYNU,
LAGE3, LIF, LIN28B, LPIN1, LRP12, LTBP3, LUZP1, LZTFL1, M6PR, MAGEA10, MAGEA4, MAGEA6, MAGEB2, MAP1S, MAP4K2, MARCHF7, MCL1, MEA1, METTL2A, MGARP, MGAT4B, MITD1, MMP1, MMP3, MMUT,
MOCS2, MRNIP, MSANTD4, MT1G, MT2A, MTCP1, MTMR12, MYG1, MYO10, MYO18B, MYO9A, NAA11, NAB1, NBPF1, NCALD, NDRG4, NDUFAF4, NECAP1, NEDD8-MDP1, NEK4, NFAT5, NFKB2, NOVA1, NPR2, NSUN2,
NT5E, NUMB, OPA3, OPTN, ORAI1, OSMR, OTUB1, PAAF1, PAFAH1B2, PAGE2B, PAGE5, PAK1, PALB2, PANX1, PAPPA2, PARD3, PCDH19, PCDHB11, PCDHB13, PCDHB2, PCDHB5, PCDHB8, PDE4DIP, PEX5, PFN2,
PHF21A, PHOSPHO1, PIAS3, PLAUR, PLCZ1, POU2F2, PPFIBP1, PPIL2, PPM1K, PPP1R14B, PPP2CB, PRDX5, PRELID1, PRRT3, PRTFDC1, PRXL2C, PSMC5, PTMS, PTPN12, PURA, PWP1, PYGM, QSER1, RAB28, RAB3IP,
RADX, RBM27, RCN3, RELB, RESF1, REXO2, RFFL, RICTOR, RILPL1, RILPL2, RIN1, RLIM, RMDN2, RNASEH1, RNF181, RNGTT, RPP25, RRAGA, RSF1, RTL8C, RTN1, RTN2, RUSC1, RUVBL1, S100A11,
SAGE1, SBNO1, SCRN1, SEC14L2, SELENOH, SELENOM, SEPTIN10, SERF1A, SERPINB2, SERPINB7, SERPINB8, SETD1B, SGSM1, SH3BGRL3, SH3GLB1, SH3KBP1, SLC20A1, SLC4A7, SMAD3, SMARCAL1, SMCR8, SMTN, SMURF1, SNRNP48, SOWAHC,
SPANXA1, SPAST, SPATS2, SPRY2, SRPK1, STC1, STK26, STMN3, SUGCT, SYNJ2, TARBP2, TASP1, TAX1BP3, TCP11L1, TEN1, TEX11, TF, TFPI2, TGIF2LX, THG1L, TICAM1, TIGAR, TIMP1, TLE2, TNFRSF10A,
TNFRSF10D, TNFSF15, TNIP1, TOR1AIP2, TOR4A, TP53I3, TPBG, TRIP10, TRIP13, TRIP4, TRMT112, TRPT1, TRPV2, TSHZ3, TTC28, TTC33, TUBAL3, TWF1, TWF2, TYMP, UBE2E2, UBE2E3, UBE2S, UBL5, UCK2,
USP35, VASP, VAT1L, WHR1, WIPF3, WNK1, YARS2, YBX2, YBX3, YPEL5, ZBBX, ZC3H12C, ZC3HAV1L, ZFHX4, ZFP36L1, ZHX1, ZNF383, ZNF548, ZNF594, ZNF691, ZNRD2
